microRNA set: NONHSAG011437
Species: Homo sapiens
Database: miEAA, NPInter mature

microRNAs (8):
hsa-miR-133b, hsa-miR-224-5p, hsa-miR-339-5p, hsa-miR-370-3p, hsa-miR-384, hsa-miR-488-3p, hsa-miR-493-5p, hsa-miR-670-5p
